C21orf63
Homo sapiens, Enrichr library BioPlex 2017

Set type: proteins that physically interact with the named protein or belong to its complex
Resource: http://bioplex.hms.harvard.edu/

Genes (28):
- SLC27A6 (solute carrier family 27 member 6)
- TYW1 (tRNA-yW synthesizing protein 1 homolog)
- SACM1L (SAC1 like phosphatidylinositide phosphatase)
- POLR3A (RNA polymerase III subunit A)
- GRAMD1C (GRAM domain containing 1C)
- RETSAT (retinol saturase)
- PNPLA6 (patatin like domain 6, lysophospholipase)
- BMPR1B (bone morphogenetic protein receptor type 1B)
- PIGA (phosphatidylinositol glycan anchor biosynthesis class A)
- SLC39A3 (solute carrier family 39 member 3)
- PNMA2 (PNMA family member 2)
- EDA (ectodysplasin A)
- DBF4B (DBF4B-CDC7 kinase regulatory subunit)
- ETNK1 (ethanolamine kinase 1)
- UPK3BL1 (uroplakin 3B like 1)
- PDZD8 (PDZ domain containing 8)
- CTDNEP1 (CTD nuclear envelope phosphatase 1)
- ATP2A3 (ATPase sarcoplasmic/endoplasmic reticulum Ca2+ transporting 3)
- TMEM192 (transmembrane protein 192)
- EPHX1 (epoxide hydrolase 1)
- DHRS7 (dehydrogenase/reductase 7)
- VTI1B (vesicle transport through interaction with t-SNAREs 1B)
- SPTLC2 (serine palmitoyltransferase long chain base subunit 2)
- NRP1 (neuropilin 1)
- DNAJC1 (DnaJ heat shock protein family (Hsp40) member C1)
- TSPAN6 (tetraspanin 6)
- LOC100510688
- KIDINS220 (kinase D interacting substrate 220)
